microRNA set: Gabrg3
Species: Mus musculus
Database: miEAA, miRTarBase mature

microRNAs (1):
mmu-miR-26a-5p
